Gene list: export
Species: Homo sapiens
Database: Harmonizome dataset Phosphosite Textmining Biological Term Annotations
Set type: biological term
Association: protein-biological term associations by occurrence of biological term in abstracts of publications describing phosphosite on protein
Measurement: association by text-mining

Genes (172):
ABL1, ACACA, ACACB, ADD1, AHR, AKT1, AKTIP, ALOX5, ALYREF, ANP32B, ANXA1, ANXA2, APC, AR, ATF2, BACH1, BCL2, BLVRA, CAD, CAMK2B, CAMK2D, CAMK2G, CBY1, CCNB1, CCND1,
CCND2, CDC25B, CDC25C, CDC6, CDK1, CDK5, CDKN1B, CHEK1, CIITA, CKAP4, COP1, CREB1, CRYAB, CTNNB1, CTNND1, CUL3, DAPK3, DAXX, DDI2, DDX3X, DGKA, DLG1, DUSP16, E2F1, EIF4E,
EIF6, ELAVL1, ELK3, ERF, ETV6, FADD, FGF2, FOS, FOXG1, FOXO1, FOXO3, FOXO4, FOXO6, GSK3A, GSK3B, H3C1, HDAC4, HDAC5, HDAC7, HDAC9, HELB, HIF1A, HSF1, HTT, ID1,
IKBKG, ILF3, ILK, IRF3, JUN, KCNJ1, KEAP1, KSR1, LASP1, LGALS3, LIMK2, MAF1, MAP2K1, MAP2K2, MAPK1, MAPK14, MAPK3, MAPK8, MAPKAPK2, MAPKAPK3, MAPKAPK5, MC1R, MDM2, MDM4, MKNK1,
MLXIPL, MRTFA, MTOR, MYC, NCOR2, NFAT5, NFATC1, NFATC2, NFATC4, NFE2L2, NFKB2, NFKBIA, NPM1, NR1H4, NR3C1, NR4A1, NRIP1, NUTM1, PDPK1, PGR, PKDCC, PLCG1, POLDIP3, PPARA, PPARG,
PPARGC1A, PPP1R1B, PRKAA1, PRKAA2, PRKCE, PRKCZ, PRKD1, PRKD2, PTBP1, PTEN, PTK2, PTK2B, PXN, RANBP3, RB1, RBM8A, RBX1, RELA, RPS6KB1, RPS6KB2, RXRA, SFN, SHC1, SIK1, SMC1A,
SNAI1, SPHK2, SSB, STAT1, STAT3, STIP1, STK11, STK4, STMN1, SUFU, TAB2, TARDBP, TERT, THOC5, THRA, TJP2, TP53, USP10, WEE1, WWTR1, XPO1, YAP1
